platelet dense granule organization
Canis lupus familiaris, Gene Ontology annotations

A process that is carried out at the cellular level which results in the assembly, arrangement of constituent parts, or disassembly of a platelet dense granule. A platelet dense granule is an electron-dense granule occurring in blood platelets that stores and secretes adenosine nucleotides and serotonin. They contain a highly condensed core consisting of serotonin, histamine, calcium, magnesium, ATP, ADP, pyrophosphate and membrane lysosomal proteins.

Identifier: GO:0060155
Synonyms: platelet dense granule organisation
Parent terms: is a secretory granule organization
Aspect: biological process
Evidence codes: IBA biological aspect of ancestor; IEA electronic annotation

Genes annotated directly (3):
- SLC35D3 (solute carrier family 35 member D3): involved in, IEA
- DTNBP1 (dystrobrevin binding protein 1): involved in, IBA; IEA
- ABCA1 (ATP binding cassette subfamily A member 1): involved in, IEA
